phosphatidylethanolamine binding
Caenorhabditis elegans, Gene Ontology annotations

Binding to a phosphatidylethanolamine, a class of glycerophospholipids in which a phosphatidyl group is esterified to the hydroxyl group of ethanolamine.

Identifier: GO:0008429
Parent terms: is a phospholipid binding
Aspect: molecular function
Evidence codes: IBA biological aspect of ancestor; IDA direct assay

Genes annotated directly (2):
- nex-3 (Annexin): enables, IDA PMID:17169974; IBA
- nex-2 (Annexin): enables, IDA PMID:17169974; IBA

Genes annotated directly: enables, IBA (5):
- nex-4 (Annexin)
- lgg-1 (Protein lgg-1)
- ZC247.1 (63 kDa sperm flagellar membrane protein)
- esyt-2 (C2 domain-containing protein)
- lgg-2 (Protein lgg;Protein lgg-2)
